Organism: Homo sapiens
Source: Human Phenotype Ontology gene annotations

Genes with this phenotype in their diseases (1):
- PRG4 (proteoglycan 4): Camptodactyly-arthropathy-coxa-vara-pericarditis syndrome (ORPHA:2848, very frequent)

Phenotype: Osteoarthritis of the elbow
Identifier: HP:0003940
Parent terms: is a Osteoarthritis; is a Abnormal elbow morphology
